lamellar body membrane
Homo sapiens, Harmonizome dataset GO Cellular Component Annotations 2025

The lipid bilayer surrounding a lamellar body. A lamellar body is a membrane-bounded organelle, specialized for the storage and secretion of various substances (surfactant phospholipids, glycoproteins and acid phosphates) which are arranged in the form of tightly packed, concentric, membrane sheets or lamellae. Has some similar properties to, but is distinct from, a lysosome. (Gene Ontology, GO_0097232)

Link: http://amigo.geneontology.org/amigo/term/GO:0097232
Set type: cellular component
Association: gene-cellular component associations from curated gene annotations
Measurement: association by literature curation

Genes (4):
- ABCA3 (ATP binding cassette subfamily A member 3)
- TMEM63B (transmembrane protein 63B)
- LAMP3 (lysosome associated membrane protein 3)
- ABCA12 (ATP binding cassette subfamily A member 12)
